Organism: Drosophila melanogaster
Source: Alliance of Genome Resources curated wild-type expression

Genes expressed here (1):
- vvl (ventral veins lacking): (embryonic stage 16, immunohistochemistry) PMID:7828848; (embryonic stage 15, immunohistochemistry) PMID:7828848; 2 more

Structure: abdominal 1 larval oenocyte group
Any abdominal larval oenocyte group (FBbt:00001695) that is part of some abdominal segment 1 (FBbt:00000022).
Identifier: FBbt:00001696
Parent terms: is a abdominal larval oenocyte group; part of larval abdominal segment 1
